Organism: Caenorhabditis elegans
Source: WormBase development annotations

Genes expressed at this stage: WBPaper00040986 (32):
tbx-8, med-2, skr-8, tps-2, tbx-37, nhr-25, end-3, egl-27, ZK185.1, pha-4, eor-1, pes-1, hlh-26, sdz-38, aptf-4, sdc-2, tbx-11, B0310.2, F38C2.7, lsy-27, hmg-11, sdz-28, nhr-57, nhr-2, sea-1,
pal-1, tbx-38, hsp-3, ref-1, hnd-1, his-72, hlh-1

Life stage: 120 min post first-cleavage Ce
The time period encompassing the 120th minute post first cleavage at 20 Centigrade with respect to Sulston's lineage tree.
Identifier: WBls:0000231
Parent terms: is a occurrent; is a C. elegans life stage occurring during gastrulation; part of gastrulating embryo Ce
